PMC4495416-srep12003-s1.pdf-55-TCF12 TCF12
Homo sapiens, Enrichr library Rummagene transcription factors

Study: PMC4495416
Set type: gene sets mined from supplementary tables of open-access papers
Resource: https://rummagene.com/

Genes (23):
- BCL2L12 (BCL2 like 12)
- CENPM (centromere protein M)
- COL24A1 (collagen type XXIV alpha 1 chain)
- DHX30 (DExH-box helicase 30)
- GALM (galactose mutarotase)
- GRWD1 (glutamate rich WD repeat containing 1)
- GTF2H4 (general transcription factor IIH subunit 4)
- HCFC1 (host cell factor C1)
- MED30 (mediator complex subunit 30)
- MNS1 (meiosis specific nuclear structural 1)
- NCAPD3 (non-SMC condensin II complex subunit D3)
- NUF2 (NUF2 component of NDC80 kinetochore complex)
- PHF14 (PHD finger protein 14)
- PITX1 (paired like homeodomain 1)
- PRDM8 (PR/SET domain 8)
- PRR3 (proline rich 3)
- PTGR1 (prostaglandin reductase 1)
- SYNM (synemin)
- TAF6L (TATA-box binding protein associated factor 6 like)
- TMEM140 (transmembrane protein 140)
- TOX2 (TOX high mobility group box family member 2)
- USP46 (ubiquitin specific peptidase 46)
- ZDHHC14 (zDHHC palmitoyltransferase 14)
